Organism: Homo sapiens
Source: Harmonizome dataset GeneSigDB Published Gene Signatures
Set type: PubMedID
Association: gene-PubMedID associations by PubMedID of publication reporting gene signature
Measurement: association by data aggregation

Genes (32):
- MIR103A1 (microRNA 103a-1)
- MIR107 (microRNA 107)
- MIR130A (microRNA 130a)
- MIR134 (microRNA 134)
- MIR146A (microRNA 146a)
- MIR16-1 (microRNA 16-1)
- MIR17 (microRNA 17)
- MIR18A (microRNA 18a)
- MIR191 (microRNA 191)
- MIR195 (microRNA 195)
- MIR20B (microRNA 20b)
- MIR215 (microRNA 215)
- MIR25 (microRNA 25)
- MIR26B (microRNA 26b)
- MIR29B1 (microRNA 29b-1)
- MIR302C (microRNA 302c)
- MIR34A (microRNA 34a)
- MIR34C (microRNA 34c)
- MIR491 (microRNA 491)
- MIR502 (microRNA 502)
- MIR513A1 (microRNA 513a-1)
- MIR557 (microRNA 557)
- MIR564 (microRNA 564)
- MIR574 (microRNA 574)
- MIR638 (microRNA 638)
- MIR663A (microRNA 663a)
- MIR92B (microRNA 92b)
- MIR93 (microRNA 93)
- MIRLET7A1 (microRNA let-7a-1)
- MIRLET7D (microRNA let-7d)
- MIRLET7E (microRNA let-7e)
- MIRLET7G (microRNA let-7g)

Gene list: 20068076-SuppTable11a
Study: PMID:20068076
Link: http://genesigdb.org/genesigdb/signaturedetail.jsp?signatureId=20068076-SuppTable11a
